Mo-molybdopterin cofactor biosynthetic process (GO:0006777)
Homo sapiens, miEAA, GO Annotations indirect mature

microRNAs (83):
- hsa-miR-4284
- hsa-miR-182-3p
- hsa-miR-633
- hsa-miR-5196-5p
- hsa-miR-301a-3p
- hsa-miR-5688
- hsa-miR-24-3p
- hsa-miR-301b-3p
- hsa-miR-106a-3p
- hsa-miR-130b-3p
- hsa-miR-4747-5p
- hsa-miR-490-3p
- hsa-miR-3689b-3p
- hsa-miR-4537
- hsa-miR-320a-3p
- hsa-miR-224-5p
- hsa-miR-326
- hsa-miR-1273h-5p
- hsa-miR-152-5p
- hsa-miR-658
- hsa-miR-149-3p
- hsa-miR-5186
- hsa-miR-4646-5p
- hsa-miR-7703
- hsa-miR-25-5p
- hsa-miR-95-5p
- hsa-let-7b-5p
- hsa-miR-6516-5p
- hsa-miR-455-3p
- hsa-miR-495-3p
- hsa-miR-7106-5p
- hsa-miR-6499-3p
- hsa-miR-377-5p
- hsa-miR-6785-5p
- hsa-miR-6086
- hsa-miR-619-5p
- hsa-miR-551b-5p
- hsa-miR-6780a-5p
- hsa-miR-3662
- hsa-miR-375-3p
- hsa-miR-3192-5p
- hsa-miR-4668-5p
- hsa-miR-519a-3p
- hsa-miR-7-1-3p
- hsa-miR-8069
- hsa-miR-6513-3p
- hsa-miR-218-2-3p
- hsa-miR-3689c
- hsa-miR-4698
- hsa-miR-4793-3p
- hsa-miR-6506-5p
- hsa-miR-514a-5p
- hsa-miR-3666
- hsa-miR-6779-5p
- hsa-miR-4728-5p
- hsa-miR-330-5p
- hsa-miR-302c-5p
- hsa-miR-519c-3p
- hsa-miR-3689a-3p
- hsa-miR-6883-5p
- hsa-miR-8066
- hsa-miR-383-3p
- hsa-miR-3160-3p
- hsa-miR-204-3p
- hsa-miR-519b-3p
- hsa-miR-8063
- hsa-miR-7851-3p
- hsa-miR-550b-2-5p
- hsa-miR-558
- hsa-miR-4668-3p
- hsa-miR-6743-3p
- hsa-miR-7-2-3p
- hsa-miR-4295
- hsa-miR-4314
- hsa-miR-597-3p
- hsa-miR-4455
- hsa-miR-6799-5p
- hsa-miR-4487
- hsa-miR-30b-3p
- hsa-miR-7-5p
- hsa-miR-454-3p
- hsa-miR-6804-5p
- hsa-miR-130a-3p
